Organism: Homo sapiens
Source: miRecords validated targets

Validated targets (5):
- BMP7 (bone morphogenetic protein 7): PMID 19011694
- ESR1 (estrogen receptor 1): PMID 18347104, 20180843
- MAX (MYC associated transcriptional regulator X): PMID 20214878
- PPARA (peroxisome proliferator activated receptor alpha): PMID 18347104, 19011694
- PTEN (phosphatase and tensin homolog): PMID 0

microRNA: hsa-miR-22
